neurodevelopmental disorder with dysmorphic facies and distal skeletal anomalies
Homo sapiens, GenCC gene-disease validity submissions

Identifier: MONDO:0032855

Genes (1):
- ZMIZ1 (zinc finger MIZ-type containing 1): moderate (autosomal dominant, Ambry Genetics); strong (autosomal dominant, Labcorp Genetics (formerly Invitae)) PMID:26163108 PMID:29225144; strong (autosomal dominant, G2P) PMID:30639322; strong (autosomal dominant, PanelApp Australia) PMID:30639322
